Organism: Caenorhabditis elegans
Source: WormEnrichr library GO Biological Process GeneRIF
Set type: genes linked to the term through PubMed papers that mention both

Genes (17):
- cdc-42 (Cell division control protein 42 homolog)
- hpk-1 (Homeodomain-interacting protein kinase 1)
- lgl-1 (Lethal giant larvae homologue 2 domain-containing protein)
- aak-1 (5'-AMP-activated protein kinase catalytic subunit alpha-1)
- mrck-1 (Serine/threonine-protein kinase mrck-1;non-specific serine/threonine protein kinase)
- pek-1 (Eukaryotic translation initiation factor 2-alpha kinase pek-1)
- hsf-1 (Heat shock transcription factor hsf-1)
- pat-3 (Integrin beta pat-3)
- pkc-2 (Protein kinase C;Protein kinase C-like 2)
- ire-1 (Serine/threonine-protein kinase;non-specific serine/threonine protein kinase)
- xbp-1 (X-box-binding protein 1)
- par-4 (Serine/threonine-protein kinase par-4)
- mev-1 (Succinate dehydrogenase cytochrome b560 subunit, mitochondrial)
- dep-1 (Receptor-type tyrosine-protein phosphatase dep-1)
- daf-18 (Phosphatidylinositol 3,4,5-trisphosphate 3-phosphatase and dual-specificity protein phosphatase daf-18)
- daf-16 (Forkhead box protein O)
- plk-1 (Serine/threonine-protein kinase plk-1)

Set: activation of protein kinase activity (GO:0032147)
